developmental growth variant
Caenorhabditis elegans, WormBase phenotype annotations

Variations in the processes that regulate the change (increase) in size or mass of an integrated living unit (a cell, tissue, organ or organism) during any development stages compared to control animals.

Identifier: WBPhenotype:0001015
Parent terms: is a growth variant
Child terms with annotated genes: larval growth variant (1894); adult growth variant (2)
Further genes annotated only to more specific terms: 1889

Genes whose perturbation gives this phenotype (19):
- 21ur-15445 (ncRNA): (allele) WBPaper00029049
- tiar-1 (Cytotoxic granule-associated RNA binding protein tiar-1;RRM domain-containing protein): (allele) WBPaper00045542; (RNAi) WBPaper00045542
- tiar-2 (RRM domain-containing protein): (allele) WBPaper00045542; (RNAi) WBPaper00045542
- dcap-2 (m7GpppN-mRNA hydrolase dcap-2): (allele) WBPaper00045542; (RNAi) WBPaper00045542
- drl-1 (Protein drl-1): (allele) WBPaper00066134
- gpc-2 (G protein gamma domain-containing protein): (RNAi) WBPaper00054747
- vps-45 (Vacuolar protein sorting-associated protein 45): (allele) WBPaper00029049
- wrm-1 (Armadillo repeat-containing protein wrm-1): (RNAi) WBPaper00036044
- xrn-1 (5'-3' exoribonuclease 1): (RNAi) WBPaper00045542
- flr-3: (allele) WBPaper00066134
- dcap-1 (mRNA-decapping enzyme 1): (allele) WBPaper00045542
- nst-1 (Guanine nucleotide-binding protein-like 3 homolog): (allele) WBPaper00032132
- let-470: (allele) WB:WBVar00242172
- let-429: (allele) WB:WBVar00242155
- lin-44 (Abnormal cell lineage protein 44): (RNAi) WBPaper00036044
- xpa-1 (XPA C-terminal domain-containing protein): (allele) WBPaper00031296
- rpn-10 (26S proteasome non-ATPase regulatory subunit 4): (allele) WBPaper00049177
- mks-6 (C2 domain-containing protein): (allele) WBPaper00031296
- osm-1 (Intraflagellar transport protein osm-1): (allele) WBPaper00000082
